Disease: aortic dissection
Species: Saccharomyces cerevisiae S288C
Database: Alliance of Genome Resources disease annotations
Description: An aortic disease that is characterized by tearing of the intimal layer of the aorta resulting in separation of the layers of the aortic wall.
Identifier: DOID:0080685
Synonyms: acute aortic dissection; acute aortic dissections; aortic dissections
Parent terms: is a aortic disease
Evidence codes: IEA electronic annotation

Associated genes (1):
- ACT1 (actin): marker via orthology, IEA based on ACTA1 (Hsa)
